Organism: Xenopus laevis
Source: Alliance of Genome Resources disease annotations
Evidence codes: IEA electronic annotation

Associated genes (2):
- fgd1.L (FYVE, RhoGEF and PH domain containing 1 L homeolog): implicated via orthology, IEA based on FGD1 (Hsa)
- fgd1.S (FYVE, RhoGEF and PH domain containing 1 S homeolog): implicated via orthology, IEA based on FGD1 (Hsa)

Disease: X-linked Aarskog syndrome
A syndromic X-linked intellectual disability affects a person's height, muscles, skeleton, genitals, and appearance of the face.
Identifier: DOID:6683
Synonyms: Greig's syndrome
Parent terms: is a syndromic X-linked intellectual disability; is a X-linked recessive disease; is a Aarskog syndrome
